Organism: Rattus norvegicus
Source: Rat Genome Database, Mammalian Phenotype annotations

Genes whose perturbation gives this phenotype (1):
- Slc9a6 (solute carrier family 9 member A6): PMID:34928329

Phenotype: impaired autophagy
impairment of the catabolic process involving the degradation of a cell's own components through the lysosomal machinery
Identifier: MP:0030940
Synonyms: decreased autophagy; impaired autophagocytosis; reduced autophagy
Parent terms: is a abnormal autophagy
